NCT-504
Homo sapiens, Probes & Drugs

Targets (4):
- HTT (huntingtin): biochemical pActivity 5.15; cellular pActivity 5.35
- PAX8 (paired box 8): cellular pActivity 5.07
- PIP4K2C (phosphatidylinositol-5-phosphate 4-kinase type 2 gamma): biochemical pActivity 4.8
- TGR: biochemical pActivity 4.5
